# GNF-PF-3286

Organism: Homo sapiens
Source: DGIdb

Targets (6):
- ATAD5 (ATPase family AAA domain containing 5): DTC
- GMNN (geminin DNA replication inhibitor): DTC
- HTT (huntingtin): DTC
- NFE2L2 (NFE2 like bZIP transcription factor 2): DTC
- SMAD3 (SMAD family member 3): DTC
- UBE2N (ubiquitin conjugating enzyme E2 N): DTC
